GO Biological Process Annotations 2025
Organism: Homo sapiens
Source: Harmonizome
curated annotations of genes with biological processes

## positive regulation of phospholipase A2 activity
Any process that activates or increases the activity of the enzyme phospholipase A2. (Gene Ontology, GO_0032430)
Genes: AGTR1, AVPR1B, PLA2G1B, PLAA

## tRNA stabilization
Genes: METTL1, NSUN2, RNASEH1, TRDMT1

## polyprenol metabolic process
The chemical reactions and pathways involving polyprenols, prenols with more than 4 isoprenoid residues, which may be all-trans, or a mixture of cis and trans. (Gene Ontology, GO_0016093)
Genes: DHDDS, DOLK, DPM1, DPM2, DPM3, SRD5A3

## regulation of engulfment of apoptotic cell
Any process that modulates the frequency, rate or extent of engulfment of apoptotic cell. (Gene Ontology, GO_1901074)
Genes: ABCA7, ALOX15, TREM2

## regulation of chondrocyte development
Any process that modulates the rate, frequency, or extent of the process whose specific outcome is the progression of a chondrocyte over time, from its commitment to its mature state. Chondrocyte development does not include the steps involved in committing a chondroblast to a chondrocyte fate. (Gene Ontology, GO_0061181)
Genes: PTHLH, RFLNA, RFLNB

## zeaxanthin catabolic process
Genes: BCO2

## N-terminal peptidyl-methionine acetylation
The acetylation of the N-terminal methionine of proteins to form the derivative N-acetyl-L-methionine. (Gene Ontology, GO_0017196)
Genes: NAA60

## oxidation-dependent protein catabolic process
The chemical reactions and pathways resulting in the breakdown of a protein or peptide by hydrolysis of its peptide bonds, initiated by the oxidation of one or more amino acid residues in the protein. (Gene Ontology, GO_0070407)
Genes: LONP1

## methionyl-tRNA aminoacylation
The process of coupling methionine to methionyl-tRNA, catalyzed by methionyl-tRNA synthetase. In tRNA aminoacylation, the amino acid is first activated by linkage to AMP and then transferred to either the 2'- or the 3'-hydroxyl group of the 3'-adenosine residue of the tRNA. (Gene Ontology, GO_0006431)
Genes: MARS1, MARS2

## negative regulation of osteoclast development
Any process that stops, prevents or reduces the frequency, rate or extent of osteoclast development. (Gene Ontology, GO_2001205)
Genes: FBN1, FBXW7, LILRB1, LTF

## nucleobase-containing compound biosynthetic process
The chemical reactions and pathways resulting in the formation of nucleobases, nucleosides, nucleotides and nucleic acids. (Gene Ontology, GO_0034654)
Genes: CDA, DCK

## negative regulation of odontoblast differentiation
Genes: MSX1

## positive regulation of metallopeptidase activity
Genes: DDRGK1, PRG2, STAT3

## picolinic acid biosynthetic process
Genes: ACMSD

## glyceraldehyde-3-phosphate biosynthetic process
The chemical reactions and pathways resulting in the formation of glyceraldehyde-3-phosphate, an important intermediate in glycolysis. (Gene Ontology, GO_0046166)
Genes: TKT, TPI1

## putrescine biosynthetic process
The chemical reactions and pathways resulting in the formation of putrescine, 1,4-diaminobutane; putrescine can be synthesized from arginine or ornithine and is the metabolic precursor of spermidine and spermine. (Gene Ontology, GO_0009446)
Genes: PAOX

## plasma membrane fusion
The joining of two or more lipid bilayer membranes that surround a cell. (Gene Ontology, GO_0045026)
Genes: LOC107985101, MYMK, NSF

## aldosterone metabolic process
The chemical reactions and pathways involving aldosterone, a corticosteroid hormone that is produced by the zona glomerulosa of the adrenal cortex and regulates salt (sodium and potassium) and water balance. (Gene Ontology, GO_0032341)
Genes: CACNA1H, CYP11B1, CYP11B2

## negative regulation of antibody-dependent cellular cytotoxicity
Genes: FCGR2B

## regulation of dermatome development
Any process that modulates the rate, frequency, or extent of the progression of the dermatome over time, from its initial formation to the mature structure. The dermatome is the portion of a somite that will form skin. (Gene Ontology, GO_0061183)
Genes: SFRP2, WNT1, WNT3A, WNT4

## epoxide metabolic process
Genes: ALOX12, EPHX1, EPHX2, EPHX3

## zygotic specification of dorsal/ventral axis
The specification of the dorsal/ventral axis of the embryo, through the products of genes expressed in the zygote. (Gene Ontology, GO_0007352)
Genes: CXXC4, SMAD2, SMAD6

## positive regulation of oxidative phosphorylation
Genes: NUPR1, SIRT3, VCP

## regulation of grooming behavior
Any process that modulates the frequency, rate or extent of grooming behavior. (Gene Ontology, GO_2000821)
Genes: CNTNAP4

## negative regulation of peptidyl-lysine crotonylation
Genes: CDYL

## B-1 B cell differentiation
The process in which a hemopoietic stem cell acquires the specialized features of a B-1 B cell. B-1 B cells are a distinct subset of B cells characterized as being CD5 positive, found predominantly in the peritoneum, pleural cavities, and spleen, and enriched for self-reactivity. (Gene Ontology, GO_0001923)
Genes: SLAMF8

## adenosine to inosine editing
The conversion of an adenosine residue to inosine in an RNA molecule by deamination. (Gene Ontology, GO_0006382)
Genes: ADAD1, ADAD2, ADAR, ADARB1, ADARB2, ADAT2

## cardiac vascular smooth muscle cell development
The process whose specific outcome is the progression of a cardiac vascular smooth muscle cell over time, from its formation to the mature state. (Gene Ontology, GO_0060948)
Genes: NOTCH1, VEGFA

## CDP-diacylglycerol biosynthetic process
The chemical reactions and pathways resulting in the formation of CDP-diacylglycerol, CDP-1,2-diacylglycerol, a substance composed of diacylglycerol in glycosidic linkage with cytidine diphosphate. (Gene Ontology, GO_0016024)
Genes: CDS2, CHEK2, TAMM41

## regulation of cholangiocyte proliferation
Genes: PKHD1

